Organism: Drosophila melanogaster
Source: Alliance of Genome Resources curated wild-type expression

Genes expressed here (1):
- DIP-alpha (Dpr-interacting protein alpha): (pharate adult stage P12, in situ reporter) PMID:30714901; (pharate adult stage P12(ii), in situ reporter) PMID:30714901; 16 more

Structure: femoral pretarsal depressor muscle motor neuron
Adult motor neuron that innervates the femoral pretarsal depressor muscle (Brierley et al., 2012). There are approximately five of these per hemineuromere, with some being born embryonically and some being lineage 15 secondary neurons (Brierley et al., 2012).
Identifier: FBbt:00053062
Synonyms: long tendon muscle 2 motor neuron; ltm2 motor neuron
Parent terms: is a pretarsal depressor muscle motor neuron
